Gene list: skeletal muscle thin filament assembly (GO:0030240)
Species: Danio rerio
Database: FishEnrichr library GO Biological Process GeneRIF Predicted zscore
Set type: genes predicted for the term from their co-expression with genes already linked to it

Genes (86):
actc2, epha4a, efemp2a, slc6a9, pdlim7, mylpfa, smyd1a, frem3, myo18aa, boc, lrrc39, trim63a, myf6, naca, fras1, inppl1a, rpl36, smyhc1, notch3, myh10, hspg2, mdka, macf1a, zeb1b, gamt,
tmod4, jam3b, col18a1a, col11a2, rpl22, hoxd4a, cap2, col2a1a, msrb3, mef2ca, cavin4b, hoxb8a, col4a5, dbx1b, dla, dtnba, ngs, fabp1b.1, sgca, isl2a, egfl6, fgfr2, atp2a1, vdac2, smyd1b,
cav3, ldb3a, chrnd, mybpc2b, cdon, ppp2r3a, slit3, plod1a, ascl1b, meis3, cav1, tnnt2c, myo18ab, nkx6-1, smad1, col2a1b, nme2b.2, col4a6, itgb1a, atp1a2a, tnnt3a, dmd, gli1, meis1b, rpl5a,
arxa, col1a1b, cdh2, unc45b, hsp90aa1.1, rpl22l1, stac3, rapsn, nr2f1a, neurog1, hoxc9a
